termination of signal transduction
Sus scrofa, Gene Ontology annotations

The signaling process in which signal transduction is brought to an end rather than being reversibly modulated.

Identifier: GO:0023021
Parent terms: is a negative regulation of signal transduction
Aspect: biological process
Evidence codes: IEA electronic annotation

Genes annotated directly (2):
- SMPD1 (sphingomyelin phosphodiesterase 1): involved in, IEA
- GBA1 (glucosylceramidase beta 1): involved in, IEA
